# SNAI1 (snail family transcriptional repressor 1)

Organism: Homo sapiens
Source: ChEA3 tissue library, fibroblast
Content: genes co-expressed with the factor in samples of this tissue

Co-expressed genes (300):
YAP1P1, WIF1, INSC, SMAD7, FTH1P20, KLF10, GLUL, GADD45B, RP11-232D9.1, RP5-877J2.1, ATP5PDP3, HMGN2P6, JUNB, RP11-159J3.1, RP11-381E24.4, DPRXP3, RP11-22B23.2, ATOH8, PF4, ID3, CSRNP1, NPTX2, ZNF652P1, ISM1, FKBP1A,
RP11-381E24.1, CTC-479C5.11, RPL23AP73, CNR1, NR4A1, BCL7B, ID1, HNRNPUP1, AC019129.1, RP11-540B6.3, EMP1, RHOB, CRLF1, BHLHE40, RPL39P36, FKBP5, NOP56P1, HMGA1P1, PPIAP3, BLK, PTGS1, GNPNAT1, ELK3, SPRY2, CPNE7,
KIF16B, AC021016.7, FAM167A, FSTL3, IL36R, SP6, RP11-494K3.2, CYP19A1, TESK1, RPS4XP23, TICAM1, SPHK1, PTMAP4, ITPRIP, POLR1E, ID2, DUSP1, HES1, CALM1P1, ITGA5, SRM, NID1, KLF2, FOXC2, TIPE3,
FOSL1, PMEPA1, ABLIM3, ZBTB8OSP2, RP11-140C5.3, RPL10AP3, STX1A, COL6A1, ERCC1, ZFP36, PPP1R15A, ST3GAL4, TTC24, SERPINE1, HOXC12, SNAPIN, AC018867.1, MYLK2, POU3F3, NFKBIA, SMPD4, FBLN5, PITHD1, SPSB1, KLF6,
RCN3, SGK1, CCDC127, ANO3, IER2, SPMAP1, SIK1, FAM180A, AQP1, RSU1P1, MICOS10-NBL1, SMIM3, NAGS, ADGRE5, RPL19P11, RP1-273G13.1, RPS2P7, PQBP1, CLCF1, UBE2U, AUP1, RASD1, MT2A, BTF3L4P1, RALB,
RP11-417N10.5, SIRPAP1, IRX1, TGFB1, APOD, SIRPA, NOD1, BAG3, FKBP11, SWI5, JUND, PTGER2, MAP2K3, TSLIG3A, RP11-242C24.2, PRRX2, HS3ST3A1, STEAP1, TMX4, BGN, AC008753.3, COTL1, APCDD1L, OLFML2B, TMEM203,
LDLRAD3, RNF126, ANPEP, SIRPB1, STEAP1B, PLXNA2, GMCL2, GEM, VASN, SOCS3, BCL3, XYLT1, HSPE1P3, MIIP, HES5, UAP1, FJX1, TSKU, RP11-155G14.1, IER3, SMAP2, TUBB4B, AC007325.3, AC023491.1, SLC17A9,
RP11-72H11.1, RPL12P30, DUSP7, SEMA7A, SMTN, SELP, F13B, C11orf96, SPON1, IGHG4, MMRN2, DMAP1, RP13-258O15.1, GS1-184P14.2, RP3-337H4.6, S100A11, DNASE1L2, JUN, PABPC1P9, SF3B4, SEC14L2, RP11-366M4.17, MSC, MAN1A1, FOSB,
RP5-882O7.1, IGKV1-39, TMEM109, TNFAIP3, TNFRSF6B, SERTAD1, EPYC, KCNIP3, HLA-DRB3, RPL36AP55, HSPA7, EEF1A1P41, GRIN2C, ADAMTS4, IGHV4-39, CDK2AP2, RP11-402L1.12, PLA2G2A, RPL19P13, HIBADH, GATA2, RP11-601I15.1, RP11-12K11.1, HMGN2P3, VIM,
SDHAP3, RP11-681N23.1, COL1A1, INAFM1, ATF7, ENG, ERF, RP11-697H10.1, EGR3, TUBA1C, PROB1, MRPL20P1, NAP1L4, SNAI2, CSGALNACT2, IPMKP1, ATAD3A, COL10A1, PPIB, CTC-550B14.1, MT1M, ABI3BP, PLAUR, RPS24P13, ARRDC2,
ANXA5, DHDDS, CTA-215D11.4, MMP19, RPS12P26, EMP3, AC255361.1, RP11-109N23.6, CTD-2218G20.1, CEBPB, GATAD2A, CLPP, ARC, PPP2CB, IL33R, SCARF2, HOXC10, ADAM12, MMP13, PEX39, DNAJB1, ARHGDIA, NFIL3, HLA-DRA, IGKV1-5,
TSPAN7, BATF, AC073621.2, DNAJA4, WIPF1, CRISPLD2, CTC-232H10.1, STK40, IL17RC, NDEL1, YBX3, RP11-941H19.1, AGAP2, CLCC1, TPI1P4, APPL2, EGR2, PCBP1, NARS1P2, PPP1R18, IL11, IGHA1, ZC3H12A, ARPC3P5, DUSP14
